Structure: ABprppaaaa
Species: Caenorhabditis elegans
Database: WormBase anatomy annotations
Description: embryonic cell
Identifier: WBbt:0006505
Parent terms: is a embryonic cell

Genes expressed here (6):
- myrf-2 (Myelin regulatory factor homolog 2, N-terminal): WBPaper00040986
- F21D5.9 (C2H2-type domain-containing protein): WBPaper00040986
- egl-18 (Putative transcription factor egl-18): WBPaper00004833
- ten-1 (EGF-like domain-containing protein;Teneurin-1;Tox-GHH domain-containing protein): WBPaper00025239
- elt-6 (Transcription factor elt-6): WBPaper00004833
- hcp-3 (Histone H3-like centromeric protein hcp-3): uncertain, WBPaper00005281
